Gene list: MRPS18A
Species: Homo sapiens
Database: Enrichr library huMAP
Set type: proteins that physically interact with the named protein or belong to its complex
Resource: http://proteincomplexes.org/

Genes (25):
- MRPL9 (mitochondrial ribosomal protein L9)
- MRPL53 (mitochondrial ribosomal protein L53)
- MRPL47 (mitochondrial ribosomal protein L47)
- MRPL2 (mitochondrial ribosomal protein L2)
- MRPL13 (mitochondrial ribosomal protein L13)
- MRPL4 (mitochondrial ribosomal protein L4)
- MRPL54 (mitochondrial ribosomal protein L54)
- MRPL58 (mitochondrial ribosomal protein L58)
- MRPL50 (mitochondrial ribosomal protein L50)
- MTERF3 (mitochondrial transcription termination factor 3)
- MRPL52 (mitochondrial ribosomal protein L52)
- MRPL12 (mitochondrial ribosomal protein L12)
- MRPL22 (mitochondrial ribosomal protein L22)
- MRPL32 (mitochondrial ribosomal protein L32)
- MRPL19 (mitochondrial ribosomal protein L19)
- MRPL43 (mitochondrial ribosomal protein L43)
- RCC1L (RCC1 like)
- MRPL34 (mitochondrial ribosomal protein L34)
- MRPL28 (mitochondrial ribosomal protein L28)
- MRPL48 (mitochondrial ribosomal protein L48)
- MRPL38 (mitochondrial ribosomal protein L38)
- MRPL3 (mitochondrial ribosomal protein L3)
- MRPL21 (mitochondrial ribosomal protein L21)
- MRPL30 (mitochondrial ribosomal protein L30)
- MRPL10 (mitochondrial ribosomal protein L10)
